Organism: Homo sapiens
Source: miEAA, NPInter mature

microRNAs (2):
- hsa-miR-138-2-3p
- hsa-miR-668-3p

microRNA set: NONHSAG043002
